# PMC3134378__F3

Organism: Homo sapiens
Source: Harmonizome dataset PFOCR Pathway Figure Associations 2024
Set type: pathway
Association: protein-pathway associations extracted from figures in published literature
Measurement: association by literature curation

Regulation of HIF-1A by the PI3K pathway (Pathway Figure Optical Character Recognition, )

Genes (7):
CA9, KRAS, MTOR, PML, PTEN, TSC1, TSC2

Study: PMC3134378
Link: https://pfocr.wikipathways.org/figures/PMC3134378__F3.html
